FRAX597
Homo sapiens, Probes & Drugs

Targets (5):
- PKN1 (protein kinase N1): biochemical pActivity 8.11
- PAK4 (p21 (RAC1) activated kinase 4): inhibitor; biochemical pActivity 5.0
- PAK1 (p21 (RAC1) activated kinase 1): inhibitor; biochemical pActivity 8.1; cellular pActivity 7.06
- PAK2 (p21 (RAC1) activated kinase 2): inhibitor; biochemical pActivity 7.89
- PAK3 (p21 (RAC1) activated kinase 3): inhibitor; biochemical pActivity 7.72
